GO term: G protein-coupled neurotensin receptor activity
Species: Rattus norvegicus
Database: Gene Ontology annotations
Description: Combining with the tridecapeptide neurotensin to initiate a G-protein mediated change in cell activity. A G-protein is a signal transduction molecule that alternates between an inactive GDP-bound and an active GTP-bound state.
Identifier: GO:0016492
Synonyms: G protein coupled neurotensin receptor activity; G-protein coupled neurotensin receptor activity; neurotensin receptor activity, G protein coupled; neurotensin receptor activity, G-protein coupled
Parent terms: is a neuropeptide receptor activity
Aspect: molecular function
Evidence codes: IBA biological aspect of ancestor; IEA electronic annotation; ISO sequence orthology; ISS sequence or structural similarity; TAS traceable author statement

Genes annotated directly (3):
- Sort1 (sortilin 1): enables, TAS PMID:12746864
- Ntsr1 (neurotensin receptor 1): enables, IEA; ISS; IBA; ISO
- Ntsr2 (neurotensin receptor 2): enables, IEA; IBA; ISO
